Organism: Homo sapiens
Source: Enrichr library Rummagene signatures
Set type: gene sets mined from supplementary tables of open-access papers
Resource: https://rummagene.com/

Labelled up (283):
AAMP, AASDHPPT, ACCSL, ACTL6A, ACTR2, AHSA1, AKIRIN2, ALDH18A1, APOA1, APOC3, AQR, ARF4, ARL6IP1, ART3, AURKC, BAIAP2, BANF1, BCL2L10, BRCA2, BRD7, BTBD10, BUB1, BUB1B, BYSL, C4A,
C4B, C4B_2, C6, C7, C8G, C9, CAMK1, CASC3, CASP6, CBFB, CBLL1, CBLL2, CBX3, CCNB1, CDC123, CDC40, CDC7, CDK11A, CDK11B, CDK9, CDKN2AIP, CENPE, CEP44, CHEK1, CHERP,
CHMP2B, CKAP2, CLPX, CLYBL, CMTR1, CRKL, CTBS, CTNNB1, DAB2IP, DBT, DCAF7, DCTPP1, DDX17, DDX21, DNAJB4, DNMT1, DONSON, DPY30, DR1, DRAP1, EIF4H, ENY2, ERH, ESPL1, ESS2,
F11R, FBXL20, FDFT1, FEN1, FGA, FGG, FHIP1B, FMNL2, FYN, GAR1, GCA, GFPT2, GLS2, GMNN, GNG2, GOLGA5, GOT1, GTF2B, H1-8, H3-3A, H3-5, HELLS, HENMT1, HMGB1, HMGB2,
HMMR, HNRNPA1, HNRNPA1L2, HNRNPA1L3, HNRNPR, HP, HPR, HPX, IMPA1, INHBA, INSRR, INTS3, IQCB1, ITPRID2, KIF11, KIF14, KIF15, KIF18A, KIF20A, KIF20B, KIF23, KIF2C, KIF4A, KIF4B, KIFC1,
KMT2C, KNSTRN, KPNA2, KPNA7, KRT18, LAMB1, LEPROT, LIN28A, LMNB1, LONP2, LTV1, MACROH2A2, MAP2K1, MAP2K7, MAPK14, MAPRE1, MASTL, MCM2, MCM6, MCMBP, MDK, MED6, MELK, METTL14, METTL3,
MKLN1, MKNK1, MORC3, MOS, MSH2, MSMO1, MTA3, MTREX, MTSS1, NANS, NAPRT, NCOA2, NCOA3, NDC80, NEIL3, NGLY1, NPM1, NPM3, NUF2, NUFIP2, NUP107, NUP133, NUP160, NUP35, NUP42,
NUP85, NUSAP1, ORC1, ORMDL1, PACSIN2, PARP1, PBK, PCNA, PLA2G4A, PLK1, PNP, POLR2A, POLR2C, POLR2J, POLR2J2, POLR2J3, PPP2CB, PRCP, PRKAR1A, PRKCH, PRPF3, PRPSAP2, PSMD5, PTTG1, PTTG2,
PTTG3P, QKI, RADIL, RAE1, RALA, RARS2, RBBP4, RBBP5, RBBP7, RBM17, RBM4B, RCC2, RCN2, RCOR1, RFK, RPS6KA4, SAP30, SASS6, SBDS, SF3A3, SGF29, SH2B1, SIN3A, SKA1, SLC25A13,
SMARCA5, SMC1B, SMCHD1, SMN1, SMN2, SNRNP40, SNRPC, SNRPF, SNX2, SPECC1L, SPTLC1, SSB, STAT3, STK35, STK38, STX12, STX6, STX7, STXBP5L, SUMO2, SUPT5H, SYTL4, TACC3, TADA3, TARS1,
TBC1D15, TBCC, TCERG1, TERF2IP, THOC3, TIPIN, TMEM109, TNPO1, TRMT5, TTC5, TUBAL3, TXNDC9, TYMS, U2AF2, UBAC2, UBE2C, UBE2H, UBE2I, UBE2W, UHRF2, VAMP7, VCAN, VRK1, WBP11, WDHD1,
WEE2, WTAP, XAB2, XPC, ZDHHC13, ZFAND2A, ZFAND5, ZWINT

Gene list: PMC8859466-Table 5.xlsx-Up GO2Protein-Gene Name
Study: PMC8859466
